# growth hormone secretagogue receptor activity

Organism: Xenopus tropicalis
Source: Gene Ontology annotations
Aspect: molecular function
Evidence codes: IBA biological aspect of ancestor

Combining with ghrelin to initiate a change in cell activity.

Genes annotated directly (1):
- ghsr (growth hormone secretagogue receptor): enables, IBA

Identifier: GO:0001616
Synonyms: ghrelin receptor activity
Parent terms: is a G protein-coupled receptor activity
